microRNA set: NONHSAG037018
Species: Homo sapiens
Database: miEAA, NPInter mature

microRNAs (9):
hsa-miR-665 hsa-miR-3529-5p hsa-miR-379-3p hsa-miR-4500 hsa-miR-185-3p hsa-miR-4458 hsa-miR-4644 hsa-miR-196b-3p hsa-miR-4306
